formaldehyde catabolic process
Macaca mulatta, Gene Ontology annotations

The chemical reactions and pathways resulting in the breakdown of formaldehyde (methanal, H2C=O), the simplest aldehyde.

Identifier: GO:0046294
Synonyms: formaldehyde breakdown; formaldehyde catabolism; formaldehyde degradation; methanal catabolic process; methanal catabolism
Parent terms: is a small molecule catabolic process; is a aldehyde catabolic process; is a formaldehyde metabolic process; is a cellular detoxification of aldehyde
Aspect: biological process
Evidence codes: IBA biological aspect of ancestor; IEA electronic annotation

Genes annotated directly (3):
- ESD (esterase D): involved in, IEA
- ADH5 (alcohol dehydrogenase 5 (class III), chi polypeptide): involved in, IEA; IBA
- ADH4 (alcohol dehydrogenase 4 (class II), pi polypeptide): involved in, IBA
